Organism: Xenopus tropicalis
Source: Alliance of Genome Resources disease annotations
Evidence codes: IEA electronic annotation

Associated genes (1):
- scarf2 (scavenger receptor class F member 2): implicated via orthology, IEA based on SCARF2 (Hsa)

Disease: Van den Ende-Gupta syndrome
A syndrome characterized by severe contractual arachnodactyly, distinctive facial features, blepharophimosis, and absence of neurological involvement that has material basis in homozygous or compound heterozygous mutation in the SCARF2 gene on chromosome 22q11.21.
Identifier: DOID:0111699
Synonyms: blepharophimosis, arachnodactyly, and congenital contractures; Marden Walker Like Syndrome; Marden-Walker-like syndrome without psychmotor retardation; Marden Walker like syndrome without psychomotor retardation; SCARF2-RELATED CONDITION; VDEGS
Parent terms: is a autosomal recessive disease; is a blepharophimosis; is a syndrome; is a Arachnodactyly; is a Contracture; is a Multiple Abnormalities
